normal actin cytoskeleton morphology during vegetative growth
Schizosaccharomyces pombe, PomBase single-locus phenotype annotations

A physical cellular phenotype observed in the vegetative growth phase of the life cycle in which the size, shape, or structure of the actin cytoskeleton is normal (i.e. indistinguishable from wild type).

Identifier: FYPO:0003717
Parent terms: is a normal actin cytoskeleton during vegetative growth

Genes whose perturbation gives this phenotype (26):
- acp1 (F-actin-capping protein alpha subunit): acp1+ (wild_type, Overexpression, microscopy) PMID:16866873
- acp2 (F-actin-capping protein beta subunit acp2): acp2+ (wild_type, Overexpression, microscopy) PMID:16866873
- bot1 (mitochondrial ribosomal protein subunit S45): bot1+ (wild_type, Overexpression, microscopy) PMID:18245278
- cdc8 (tropomyosin): cdc8+ (wild_type, Overexpression, microscopy) PMID:19244341
- fim1 (fimbrin): fim1-A1 (partial_amino_acid_deletion, Overexpression, microscopy) PMID:11694585
- klp8 (kinesin-like protein Klp8): klp8delta (deletion, microscopy) PMID:31276301
- lsk1 (P-TEFb-associated cyclin-dependent protein kinase Lsk1): lsk1delta (deletion, microscopy) PMID:15537703
- mal3 (microtubule-binding protein Mal3): mal3delta (deletion, microscopy) PMID:25210736
- med18 (mediator complex subunit Med18): sep11-556 (unknown, Not assayed or wild type, microscopy) PMID:10392445
- med31 (mediator complex subunit Med31): sep10-412 (unknown, Not assayed or wild type, microscopy) PMID:10392445
- med8 (RNA polymerase II mediator complex subunit Med8): sep15-598 (unknown, Not assayed or wild type, microscopy) PMID:10392445
- mss116 (ATP-dependent RNA helicase Mss116): mss116delta (deletion, microscopy) PMID:25210736
- mto1 (gamma tubulin complex linker Mto1): mto1delta (deletion, microscopy) PMID:25210736
- mto2 (gamma tubulin complex linker Mto2): mto2delta (deletion, microscopy) PMID:25210736
- pom1 (DYRK family cell polarity protein kinase Pom1): pom1delta (deletion, microscopy) PMID:25210736
- rga8 (putatiRho-type GTPase-activating protein Rga8): rga8delta (deletion, microscopy) PMID:14506270
- ria1 (GTPase Ria1): ria1delta (deletion, microscopy) PMID:25210736
- rpl3702 (60S ribosomal protein eL37): rpl3702delta (deletion, microscopy) PMID:25210736
- sce3 (translation initiation factor): sce3+ (wild_type, Overexpression, microscopy) PMID:9254700; sce3delta (deletion, microscopy) PMID:9254700
- spt8 (SAGA complex subunit Spt8): sep9-307 (partial_nucleotide_deletion, Not assayed or wild type, microscopy) PMID:10392445
- stg1 (SM22/transgelin-like actin-modulating protein Stg1): stg1delta (deletion, microscopy) PMID:16256112
- swc2 (Swr1 complex histone chaperone module subunit Swc2): swc2delta (deletion, microscopy) PMID:25210736
- swr1 (Swr1 complex histone chaperone module subunit, SNF2 family ATP-dependent chromatin remodeller Swr1): swr1delta (deletion, microscopy) PMID:25210736
- tea4 (tip elongation aberrant protein Tea4): tea4delta (deletion, microscopy) PMID:25210736
- tip1 (CLIP170 family protein Tip1): tip1delta (deletion, microscopy) PMID:25210736
- vps71 (Swr1 complex histone chaperone module subunit Vps71): vps71delta (deletion, microscopy) PMID:25210736
